# BIOCARTA_HSWI_SNF_PATHWAY

Organism: Rattus norvegicus
Source: MSigDB C2, Enrichment Map gene sets
Note: members projected from human orthologs

Genes (12):
Nf1, Actb, Arid1a, Smarcb1, Smarcd1, Smarca4, Smarce1, Smarcc1, Smarcc2, Tbp, Nr3c1, Gtf2a1
